Organism: Escherichia coli K-12
Source: Gene Ontology annotations
Aspect: molecular function
Evidence codes: IDA direct assay; IEA electronic annotation

Genes annotated directly (1):
- mqo (malate:quinone oxidoreductase): enables, IDA PMID:368072; IEA

GO term: L-malate dehydrogenase (quinone) activity
Catalysis of the reaction: (S)-malate + a quinone = oxaloacetate + a quinol. Vitamin K (menaquinone) and several other quinones can act as acceptors.
Identifier: GO:0008924
Parent terms: is a malate dehydrogenase activity; is a oxidoreductase activity, acting on the CH-OH group of donors, quinone or similar compound as acceptor
